rna polymerase ii transcription corepressor binding
Homo sapiens, Harmonizome dataset GO Molecular Function Annotations 2015

Interacting selectively and non-covalently with an RNA polymerase II transcription corepressor, any protein involved in negative regulation of transcription by RNA polymerase II via protein-protein interactions with transcription factors and other proteins that negatively regulate transcription. Transcription corepressors do not bind DNA directly, but rather mediate protein-protein interactions between repressing transcription factors and the basal transcription machinery of RNA polymerase II. (Gene Ontology, GO_0001226)

Link: http://amigo.geneontology.org/amigo/term/GO:0001226
Set type: molecular function

Genes (1):
- CNOT2 (CCR4-NOT transcription complex subunit 2)
